Organism: Xenopus laevis
Source: Gene Ontology annotations
Aspect: cellular component
Evidence codes: IDA direct assay; IEA electronic annotation; ISS sequence or structural similarity

Genes annotated directly (1):
- fbxo5.S (F-box protein 5 S homeolog): located in, IDA PMID:11389834; IEA

Genes annotated directly: located in, IEA (136):
- acot13.S (acyl-CoA thioesterase 13 S homeolog)
- afg2b.L (AFG2 AAA ATPase homolog B L homeolog)
- agbl5.L (AGBL carboxypeptidase 5 L homeolog)
- agbl5.S (AGBL carboxypeptidase 5 S homeolog)
- anapc5.L (anaphase promoting complex subunit 5 L homeolog)
- arhgef2.L (Rho/Rac guanine nucleotide exchange factor 2 L homeolog)
- arhgef2.S (Rho/Rac guanine nucleotide exchange factor 2 S homeolog)
- arl2bp.L (ARF like GTPase 2 binding protein L homeolog)
- arl3.S (ARF like GTPase 3 S homeolog)
- arl8b.L (ARF like GTPase 8B L homeolog)
- arl8b.S (ARF like GTPase 8B S homeolog)
- atat1.S (alpha tubulin acetyltransferase 1 S homeolog)
- aurka.L (aurora kinase A L homeolog)
- aurkb.S (aurora kinase B S homeolog)
- birc5.L (baculoviral IAP repeat containing 5 L homeolog)
- birc5.S (baculoviral IAP repeat containing 5 S homeolog)
- birc5l.L (baculoviral IAP repeat-containing 5 like L homeolog)
- birc5l.S (baculoviral IAP repeat-containing 5 like S homeolog)
- cdc27.L (cell division cycle 27 L homeolog)
- cdc27.S (cell division cycle 27 S homeolog)
- cdc6.L (cell division cycle 6 L homeolog)
- cdc6.S (cell division cycle 6 S homeolog)
- cdca8.L (cell division cycle associated 8 L homeolog)
- cdca9.S (cell division cycle associated 9 S homeolog)
- cep57.L (centrosomal protein 57kDa L homeolog)
- cep57.S (centrosomal protein 57kDa S homeolog)
- cep57l1.L (centrosomal protein 57kDa-like 1 L homeolog)
- ckap5.L (cytoskeleton associated protein 5 L homeolog)
- clasp1.L (cytoplasmic linker associated protein 1 L homeolog)
- clasp1.S (cytoplasmic linker associated protein 1 S homeolog)
- crmp1.L (collapsin response mediator protein 1 L homeolog)
- crmp1.S (collapsin response mediator protein 1 S homeolog)
- csnk1a1.L (casein kinase 1 alpha 1 L homeolog)
- cyld.L (CYLD lysine 63 deubiquitinase L homeolog)
- dctn1.L (dynactin subunit 1 L homeolog)
- dctn1.S (dynactin subunit 1 S homeolog)
- dcun1d5.L (DCN1, defective in cullin neddylation 1, domain containing 5 L homeolog)
- dcun1d5.S (DCN1, defective in cullin neddylation 1, domain containing 5 S homeolog)
- dido1.L (death inducer-obliterator 1 L homeolog)
- dph2.L (diphthamide biosynthesis 2 L homeolog)
- eml3.L (echinoderm microtubule associated protein like 3 L homeolog)
- eml4.L (echinoderm microtubule associated protein like 4 L homeolog)
- eml4.S (echinoderm microtubule associated protein like 4 S homeolog)
- flcn.S (folliculin S homeolog)
- haus3l.L (HAUS augmin like complex subunit 3 like L homeolog)
- haus8.L (HAUS augmin like complex subunit 8 L homeolog)
- hmmr.L (hyaluronan-mediated motility receptor (RHAMM) L homeolog)
- hspb1.L (heat shock protein family B (small) member 1 L homeolog)
- hspb1.S (heat shock protein family B (small) member 1 S homeolog)
- incenp.S (inner centromere protein S homeolog)
- ino80.L (INO80 complex ATPase subunit L homeolog)
- jtb.S (jumping translocation breakpoint S homeolog)
- katnal1.L (katanin p60 subunit A-like 1 L homeolog)
- katnal1.S (katanin p60 subunit A-like 1 S homeolog)
- katnb1.S (katanin regulatory subunit B1 S homeolog)
- kbtbd8.L (kelch repeat and BTB (POZ) domain containing 8 L homeolog)
- kbtbd8.S (kelch repeat and BTB (POZ) domain containing 8 S homeolog)
- kif14.L (kinesin family member 14 L homeolog)
- kif14l.L (kinesin family member 14 like L homeolog)
- kif16b.L (kinesin family member 16B L homeolog)
- kif18a.L (kinesin family member 18A L homeolog)
- kif18b.L (kinesin family member 18B L homeolog)
- kif18b.S (kinesin family member 18B S homeolog)
- kif20a.L (kinesin family member 20A L homeolog)
- kif20a.S (kinesin family member 20A S homeolog)
- kif20b.S (kinesin family member 20B S homeolog)
- kif23.L (kinesin family member 23 L homeolog)
- kif23.S (kinesin family member 23 S homeolog)
- kif2a.L (kinesin heavy chain member 2A L homeolog)
- kif2a.S (kinesin heavy chain member 2A S homeolog)
- klhl21.L (kelch like family member 21 L homeolog)
- klhl21.S (kelch like family member 21 S homeolog)
- klhl22.L (kelch like family member 22 L homeolog)
- klhl22.S (kelch like family member 22 S homeolog)
- lats2.L (large tumor suppressor kinase 2 L homeolog)
- lats2.S (large tumor suppressor kinase 2 S homeolog)
- limk2.L (LIM domain kinase 2 L homeolog)
- mad1l1.L (mitotic arrest deficient 1 like 1 L homeolog)
- mapk1.L (mitogen-activated protein kinase 1 L homeolog)
- mapk1.S (mitogen-activated protein kinase 1 S homeolog)
- mms19.L (MMS19 homolog, cytosolic iron-sulfur assembly component L homeolog)
- mzt2b.S
- nde1.L (nudE neurodevelopment protein 1 L homeolog)
- nde1.S (nudE neurodevelopment protein 1 S homeolog)
- ndel1.L (nudE neurodevelopment protein 1 like 1 L homeolog)
- ndel1.S (nudE neurodevelopment protein 1 like 1 S homeolog)
- nme7.L (NME/NM23 family member 7 L homeolog)
- nr3c1.L (nuclear receptor subfamily 3 group C member 1 L homeolog)
- nr3c1.S (nuclear receptor subfamily 3 group C member 1 S homeolog)
- nsun2.S (NOP2/Sun RNA methyltransferase 2 S homeolog)
- nudc.L (nudC nuclear distribution protein L homeolog)
- nudc.S (nudC nuclear distribution protein S homeolog)
- nusap1.L
- nusap1.S
- pin4.L (peptidylprolyl cis/trans isomerase, NIMA-interacting 4 L homeolog)
- plk1.L (polo like kinase 1 L homeolog)
- rab24.L (RAB24, member RAS oncogene family L homeolog)
- rab24.S (RAB24, member RAS oncogene family S homeolog)
- racgap1.L (Rac GTPase activating protein 1 L homeolog)
- racgap1.S (Rac GTPase activating protein 1 S homeolog)
- rangap1.S (Ran GTPase activating protein 1 S homeolog)
- rcc2.L (regulator of chromosome condensation 2 L homeolog)
- rmdn3.L (regulator of microtubule dynamics 3 L homeolog)
- rps3.L (ribosomal protein S3 L homeolog)
- rps3.S (ribosomal protein S3 S homeolog)
- sack1d.L (scaffolding CK1 anchoring protein D L homeolog)
- sbds.L (SBDS ribosome assembly guanine nucleotide exchange factor L homeolog)
- sbds.S (SBDS ribosome assembly guanine nucleotide exchange factor S homeolog)
- septin2.L (septin 2 L homeolog)
- septin2.S (septin 2 S homeolog)
- septin5.L (septin 5 L homeolog)
- septin5.S (septin 5 S homeolog)
- septin7.L (septin 7 L homeolog)
- shcbp1.L (SHC SH2-domain binding protein 1 L homeolog)
- shcbp1.S (SHC SH2-domain binding protein 1 S homeolog)
- ska2.L
- ska2.S
- ska3.L
- sncg.L (synuclein gamma L homeolog)
- sncg.S (synuclein gamma S homeolog)
- spast.L (spastin L homeolog)
- spast.S (spastin S homeolog)
- specc1l.L (sperm antigen with calponin homology and coiled-coil domains 1-like L homeolog)
- specc1l.S (sperm antigen with calponin homology and coiled-coil domains 1-like S homeolog)
- tacc3.S (transforming acidic coiled-coil containing protein 3 S homeolog)
- tbck.L (TBC1 domain containing kinase L homeolog)
- terf1.L (telomeric repeat binding factor (NIMA-interacting) 1 L homeolog)
- tpr.S (translocated promoter region, nuclear basket protein S homeolog)
- tpx2.L (TPX2, microtubule-associated L homeolog)
- tpx2.S (TPX2, microtubule-associated S homeolog)
- tubg1.L (tubulin gamma 1 L homeolog)
- wdr73.L (WD repeat domain 73 L homeolog)
- XB5953084.L (provisional ortholog of kinesin family member 20A L homeolog)
- znf207.S (zinc finger protein 207 S homeolog)
- zw10.L (zw10 kinetochore protein L homeolog)
- zw10.S (zw10 kinetochore protein S homeolog)

Genes annotated directly: located in, ISS; IEA (9):
- incenp.L (inner centromere protein L homeolog)
- katnal2.L (katanin p60 subunit A-like 2 L homeolog)
- spice1.L
- katna1.S (katanin p60 (ATPase containing) subunit A 1 S homeolog)
- katnb1.L (katanin regulatory subunit B1 L homeolog)
- plk1.S (polo like kinase 1 S homeolog)
- mzt1.S
- fbxo5.L (F-box protein 5 L homeolog)
- mad2l2.S (mitotic arrest deficient 2 like 2 S homeolog)

Further genes annotated to more specific terms (62):
cdc14a.S rassf10.L birc6.L cep19.L tubgcp4.L aurka.S rae1.S ralbp1.S cdc14a.L kansl3.L nup62.L birc6.S mapkbp1.S ddx11.L ckap5.S bccip.L abraxas2.S bccip.S topbp1.L hnrnpu.S cep63.L tubgcp3.S nek6.L tbccd1.L spdl1.L
cul3.L cul3.S tubgcp4.S rad21.L tubgcp6.L cep44.L cpeb1.L mapre1.S hnrnpu.L ppp2cb.S brcc3.L cpeb1.S odf2.L unc119.L nudcd2.L ppp2cal.S mapre1.L mcrs1.L tubgcp3.L kif11.L mcrs1.S cep95.L rae1.L rtraf.L cdc14b.L
nek7.S spdl1.S kif11.S cdc14b.S cep104.S ppp2ca.S aspm.L tubgcp2.L nek6.S ralbp1.L cep104.L cspp1.L

GO term: spindle
The array of microtubules and associated molecules that forms between opposite poles of a eukaryotic cell during mitosis or meiosis and serves to move the duplicated chromosomes apart.
Identifier: GO:0005819
Parent terms: is a intracellular membraneless organelle; part of microtubule cytoskeleton
Child terms with annotated genes: spindle pole (84); spindle microtubule (16); spindle midzone (1); mitotic spindle (14); meiotic spindle (1)
